# cytolytic granule

Organism: Canis lupus familiaris
Source: Gene Ontology annotations
Aspect: cellular component
Evidence codes: IBA biological aspect of ancestor; IEA electronic annotation; ISS sequence or structural similarity

A specialized secretory lysosome that is present in cells with cytolytic capability such as cytotoxic T lymphocytes and natural killer cells. Cytolytic granules mediate the storage and regulated excretion of lytic molecules for killing of target cells.

Genes annotated directly (3):
- LOC119877130 (antimicrobial peptide NK-lysin-like): colocalizes with, IBA | located in, IEA
- GNLY (granulysin): colocalizes with, IBA | located in, IEA
- CALR (calreticulin): located in, ISS; IEA

Genes annotated directly: located in, IEA (6):
TIAL1, NKG7, PRF1, STXBP2, GZMB, LAMP1

Further genes annotated to more specific terms (1):
ARL8B

Identifier: GO:0044194
Parent terms: is a lysosome
Child terms with annotated genes: cytolytic granule membrane (4)
